Disease: apparent mineralocorticoid excess syndrome
Species: Xenopus tropicalis
Database: Alliance of Genome Resources disease annotations
Description: A steroid inherited metabolic disorder characterized by decreased conversion of biologically active cortisol to inactive cortisone resulting in low aldosterone levels, metabolic alkalosis, hypernatremia, hypokalemia and early-onset severe hypertension that has material basis in homozygous or compound heterozygous mutation in the HSD11B2 gene on chromosome 16.
Identifier: DOID:4367
Synonyms: 11-beta-hydroxysteroid dehydrogenase deficiency type 2; AME; AME1; apparent mineralocorticoid excess; cortisol 11-beta-ketoreductase deficiency; HSD11B2-RELATED CONDITION
Parent terms: is a steroid inherited metabolic disorder; is a syndrome; is a adrenal gland hyperfunction
Evidence codes: IEA electronic annotation

Associated genes (1):
- hsd11b2 (hydroxysteroid (11-beta) dehydrogenase 2): implicated via orthology, IEA based on HSD11B2 (Hsa)
